# cis-regulatory region sequence-specific DNA binding

Organism: Candida albicans SC5314
Source: Gene Ontology annotations
Aspect: molecular function
Evidence codes: IBA biological aspect of ancestor; IEA electronic annotation

Binding to a specific upstream regulatory DNA sequence (transcription factor recognition sequence or binding site, located in cis relative to the transcription start site (i.e., on the same strand of DNA) of a gene transcribed by some RNA polymerase. Cis-regulatory sites are often referred to as a sequence motifs, enhancers, or silencers.

Genes annotated directly (4):
- CAALFM_CR04600WA (uncharacterized protein): enables, IBA
- MCM1 (transcription factor): enables, IEA
- MNL1 (Mnl1p): enables, IBA
- MSN4 (stress-responsive transcriptional activator): enables, IBA

Further genes annotated to more specific terms (65):
- PZF1 (Pzf1p)
- CSR1 (Csr1p)
- GZF3 (Gzf3p)
- ZNC1 (Znc1p)
- ACE2 (DNA-binding transcription factor)
- CUP2 (Cup2p)
- SWI6 (transcriptional regulator)
- ZCF14 (Zcf14p)
- SKO1 (Sko1p)
- MIG2
- TCC1 (Tcc1p)
- SSN6 (transcription regulator)
- MRR2 (Mrr2p)
- TYE7 (regulatory transcription factor TYE7)
- TAC1 (Tac1p)
- CAP1 (DNA-binding transcription factor)
- GLN3 (nitrogen-responsive transcriptional regulator)
- SFL1 (Sfl1p)
- RLM1 (Rlm1p)
- BRF1 (transcription factor TFIIIB subunit)
- ZMS1
- MAC1 (Mac1p)
- HAP3 (Hap3p)
- CAALFM_C306150WA (uncharacterized protein)
- RTG3 (Rtg3p)
- CPH2 (Cph2p)
- SFL2 (Sfl2p)
- CAALFM_C504410CA (uncharacterized protein)
- CAALFM_C111690WA (uncharacterized protein)
- BCR1 (transcription factor BCR1)
- TBP1 (TATA-binding protein)
- OFI1 (Ofi1p)
- MET32
- HOT1
- TEC1 (transcription factor TEC1)
- HAP5 (Hap5p)
- HCM1 (Hcm1p)
- CAALFM_C205640WA (uncharacterized protein)
- MED8 (Med8p)
- NRG1 (Nrg1p)
- STP2 (Stp2p)
- YOX1 (Yox1p)
- SFU1 (Sfu1p)
- ADR1 (DNA-binding transcription factor)
- SKN7 (kinase-regulated stress-responsive transcription factor)
- MIG1 (transcription factor)
- GCN4 (amino acid starvation-responsive transcription factor)
- RFX1 (Rfx1p)
- HAP31 (Hap31p)
- ZCF8 (Zcf8p)
- CAALFM_C207370WA (uncharacterized protein)
- CAALFM_C401910WA (transcription factor TFIIIC subunit)
- CAALFM_C110920WA (transcription factor TFIIIC subunit)
- SWI4 (SBF complex DNA-binding subunit)
- CTA8 (stress-responsive transcription factor)
- GAT1 (Gat1p)
- CUP9 (transcription factor CUP9)
- RFG1 (HMG domain-containing transcriptional repressor)
- TRY5 (Try5p)
- BAS1 (Myb-related transcription factor BAS1)
- CAALFM_CR02510WA (uncharacterized protein)
- HMS1 (Hms1p)
- RCA1 (Rca1p)
- CRZ1 (DNA-binding transcription factor)
- FKH2 (forkhead family transcription factor)

Identifier: GO:0000987
Parent terms: is a transcription cis-regulatory region binding
Child terms with annotated genes: RNA polymerase II cis-regulatory region sequence-specific DNA binding (62); RNA polymerase III cis-regulatory region sequence-specific DNA binding (4)
